Transcription factor: ZNF679 (zinc finger protein 679)
Species: Homo sapiens
Database: ChEA3 tissue library, heart
Content: genes co-expressed with the factor in samples of this tissue

Co-expressed genes (300):
USP17L6P, RP11-339A11.1, RP11-618I10.4, OR10J8P, RP4-675G8.3, RP11-561N12.6, ATP6V0CP1, RP11-546B8.3, PSG11, STK32A, PTH2R, ZNF157, MSNP1, PHOX2B, CTB-23I7.3, ARHGAP42P5, MAGEA11, NPM1P24, WTAPP1, ARL5C, PDZD9, RP13-644M16.4, NDST4, WBP2NL, FUT6,
OR51E2, RP11-570L14.1, ZNF626, RP11-80H5.5, CEACAM22P, PRAM1, ACTR3C, TTL, FAM131A, AC004813.1, SDSL, ATAD3C, SIRPB1, STMND1, CARF, SPDYE3, RP11-10G12.2, ALKBH2, GPR63, CDC20B, PSPN, RUNDC3A, BRME1, HENMT1, TNFAIP8,
MARVELD3, HCAR1, ZSCAN2, OGFR, LA16C-431H6.6, UNKL, POU2AF1, SFTPB, FRS3, C10orf67, RP11-480I12.9, RPE, LRRC69, MISO1, RP11-551L14.4, RP11-849H4.2, ZNF8, NARF, PALB2, MYO5C, IFT56, ZNHIT3, ZNF468, PSMG4, ZBTB7B,
SLC25A23, SLC39A4, LILRA2, GPR65, ELMOD3, NPHS2, DEMA1, ACOX1, TMEM52B, ETNK2, PSMA6, BMERB1, MLKL, CAMK1, NANS, ZNF767P, AHI1, NGLY1, ANKRD42, SLC1A6, DDX23, AFG2A, SEH1L, ZNF200, CDAN1,
SNX11, RNASET2, PIK3CD, SLC4A1, RIMKLA, ATPAF2, GCC2, SCLY, IRAK1BP1, CERS5, FBXL20, NOL11, GATAD1, COX11, MTG2, IFT22, CCDC66, RPAIN, AP4S1, MTND1P10, TRIM73, XPNPEP3, KAT14, MOSPD2, GIMAP1,
ZNF555, MRTO4, ZCCHC8, CHMP1B, AC069368.3, TVP23C, OSBPL10, GNAI3, PARP8, ZNF264, TROAP, TSLIG1, RAB32, FHIP1A, RSBN1L, SEMA6B, RP11-10O17.1, WDR73, PEX26, ARHGAP22, LSM7, ZNF813, UNC80, DTX4, HUS1,
PPP1R26P4, COQ5, ZNF471, FKBP11, LRCH3, CCNB3P1, SNCA, ZNF808, CSF3R, DPPA4, ADPGK, TMEM41B, C19orf12, GAREM1, TLNRD1, CCDC12, MKNK1, ARHGAP28, EHBP1L1, UBE2J2, NKAP, IPO11, POMT2, FIBP, NLK,
MTAP, TESC, PCNX4, ITGB2, SPRYD4, MVD, LPAL2, PM20D2, VPS35L, IER5, RBM8A, H2BC26, KIAA0930, PSEN1, ZNF506, GNE, RPS6KB2, FLYWCH1, PI4KB, STARD10, KIFC3, ARHGEF6, TMEM147, NFE2L2, UBE2Q1,
FHIP2B, HLA-F, TEN1, RBM5, EIF2B3, IRAG1, ZBED5, MX1, RANBP9, NSMF, PRMT2IP, DHX36, IFT80, COTL1, ATOSB, CDC5L, NUP107, AVL9, ELOC, PDS5A, ORAI2, LGALS8, PPM1B, TMEM123, WDR90,
FER, PRKCB, HCFC1, RACK1, RBBP6, EPB41L5, ME2, MLLT6, STIP1, TMEM59, GRWD1, TANGO2, ABCE1, NXN, VGLL4, RPL21, SHPRH, TMEM170A, HBB, SPN, DCAF11, TP53INP1, AK2, EFR3A, PLCD3,
ASPA, NEDD4, PYGL, CBL, SMIM7, ZNF121, VAPB, APLP1, MEGF9, TMEM209, POLR2A, FZR1, MICOS13, ANKLE2, ATP6V1A, NCOA1, RBM20, TRIM33, APOBR, ZNFX1, VPS26C, TUBGCP6, COX17, CYB561A3, SLC28A2,
TSG101, TXN2, SPOP, ELK4, GTF2IRD2, GPR107, RASGRP3, SIRT5, ATXN3, DNTTIP2, BLOC1S6, PANK2, EVI5, ZNF766, GPATCH1, CCNB1IP1, SIAE, ANK3, ADGRD1, EMP2, CYFIP2, RALGAPA1, TOR1AIP1, HLA-DQA1, VPS13B
